Set: mbd2
Organism: Homo sapiens
Source: Harmonizome dataset GeneRIF Biological Term Annotations
Set type: biological term
Association: gene-biological term associations from literature-supported statements describing functions of genes
Measurement: association by literature curation
methyl-CpG binding domain protein 2. DNA methylation is the major modification of eukaryotic genomes and plays an essential role in mammalian development. Human proteins MECP2, MBD1, MBD2, MBD3, and MBD4 comprise a family of nuclear proteins related by the presence in each of a methyl-CpG binding domain (MBD). Each of these proteins, with the exception of MBD3, is capable of binding specifically to methylated DNA. MECP2, MBD1 and MBD2 can also repress transcription from methylated gene promoters. The protein encoded by this gene may function as a mediator of the biological consequences of the methylation signal. It is also reported that the this protein functions as a demethylase to activate transcription, as DNA methylation causes gene silencing. Two transcript variants encoding different isoforms have been found for this gene. [provided by RefSeq, Feb 2011] (NCBI Entrez Gene Database, 8932)

Genes (30):
- ADGRB1 (adhesion G protein-coupled receptor B1)
- AHCY (adenosylhomocysteinase)
- ATOX1 (antioxidant 1 copper chaperone)
- CD70 (CD70 molecule)
- CDKN2A (cyclin dependent kinase inhibitor 2A)
- CHD4 (chromodomain helicase DNA binding protein 4)
- DNMT1 (DNA methyltransferase 1)
- DNMT3A (DNA methyltransferase 3 alpha)
- DNMT3B (DNA methyltransferase 3 beta)
- ESR1 (estrogen receptor 1)
- GATAD2A (GATA zinc finger domain containing 2A)
- GATAD2B (GATA zinc finger domain containing 2B)
- HDAC1 (histone deacetylase 1)
- HINFP (histone H4 transcription factor)
- MBD1 (methyl-CpG binding domain protein 1)
- MBD2 (methyl-CpG binding domain protein 2)
- MBD3 (methyl-CpG binding domain protein 3)
- MBD3L1 (methyl-CpG binding domain protein 3 like 1)
- MBD3L2 (methyl-CpG binding domain protein 3 like 2)
- MBD4 (methyl-CpG binding domain 4, DNA glycosylase)
- MECP2 (methyl-CpG binding protein 2)
- MIR221 (microRNA 221)
- MIR224 (microRNA 224)
- MIR373 (microRNA 373)
- MIR496 (microRNA 496)
- MTA2 (metastasis associated 1 family member 2)
- SFN (stratifin)
- SLCO1B3 (solute carrier organic anion transporter family member 1B3)
- TERT (telomerase reverse transcriptase)
- TFF1 (trefoil factor 1)
